# isthmus

Organism: Caenorhabditis elegans
Source: WormEnrichr library Anatomy GeneRIF Predicted zscore
Set type: genes predicted for the term from their co-expression with genes already linked to it

Genes (200):
glr-1, aat-3, lad-2, ptp-3, chd-7, egl-30, T28D6.4, unc-104, F10G8.8, slo-1, dgk-1, mapk-15, F28E10.1, let-526, Y43F8C.3, nrx-1, unc-18, unc-86, hlb-1, zag-1, cpna-5, F10E7.9, che-3, madd-2, W03G11.4,
ttyh-1, F46H5.4, Y39G10AR.11, zfp-1, igcm-2, arrd-4, F32B5.7, zfh-2, lntl-1, dyf-1, unc-30, set-19, unc-79, ceh-24, unc-53, dpy-21, daf-19, K09F5.6, osm-5, rig-3, apa-2, elks-1, igcm-1, vab-3, magi-1,
attf-4, ast-1, bam-2, syd-2, ptp-1, syd-9, chd-3, F11D5.1, mec-8, lgl-1, cdh-3, ptrg-1, cgef-1, fmi-1, unc-10, fmil-1, unc-6, sad-1, qui-1, ctbp-1, pha-4, cam-1, plx-2, alr-1, C52B9.8,
sax-3, F47G4.4, bug-1, spc-1, ceh-6, stn-1, ptrn-1, toca-1, B0198.3, hst-3.2, lgc-39, shn-1, lin-17, ttx-1, acy-1, bet-2, dip-2, cest-19, jip-1, lrk-1, ceh-31, unc-5, max-1, inso-1, wdfy-3,
unc-44, cfz-2, lim-4, H11E01.3, mfsd-6, unc-2, rig-1, nlr-1, F07A5.4, cwn-1, jmjd-3.1, unc-41, dpy-23, ebax-1, anoh-2, mab-20, unc-115, madd-4, rbf-1, ldb-1, pag-3, dpy-22, mig-15, dlg-1, F33G12.6,
sup-37, Y73F8A.5, grdn-1, ZK265.7, Y64G10A.7, glc-3, gei-4, aex-3, ddr-2, klc-2, unc-73, sdn-1, daf-3, cdh-9, lge-1, rhgf-1, ncam-1, dep-1, scd-1, dex-1, syd-1, cdh-1, gogo-1, exc-7, zoo-1,
lrch-1, unc-3, miz-1, unc-70, cbp-1, F25F8.1, crb-1, jnk-1, sma-9, ten-1, unc-14, coh-1, rsf-1, syg-2, efn-4, F38B6.6, Y67D8C.9, egl-2, cutl-26, unc-80, cls-3, che-2, ddr-1, unc-33, lin-59,
dpy-27, myrf-2, eri-12, kvs-2, C29H12.6, rgs-6, jac-1, syg-1, F54E4.3, cla-1, F53B3.5, che-12, mig-10, cmk-1, cdh-4, ZK287.1, agr-1, ncx-3, ceh-20, cfi-1, rpm-1, mpz-1, din-1, aptf-1, nsy-1
